isoimperatorin
Homo sapiens, Harmonizome dataset CTD Gene-Chemical Interactions

A member of the class of psoralens that is psoralen substituted by a prenyloxy group at position 5. Isolated from Angelica dahurica and Angelica koreana, it acts as a acetylcholinesterase inhibitor. (Chemical Entities of Biological Interest Ontology, CHEBI_66071)

Link: http://ctdbase.org/detail.go?type=chem&acc=C055542
Set type: chemical
Association: gene-chemical associations by manual literature curation
Measurement: association by literature curation

Genes (13):
- CYP1A1 (cytochrome P450 family 1 subfamily A member 1)
- SLC22A8 (solute carrier family 22 member 8)
- SLC22A2 (solute carrier family 22 member 2)
- SLC2A9 (solute carrier family 2 member 9)
- SLC22A12 (solute carrier family 22 member 12)
- CYP2D6 (cytochrome P450 family 2 subfamily D member 6 (gene/pseudogene))
- SLC22A5 (solute carrier family 22 member 5)
- SLC22A6 (solute carrier family 22 member 6)
- SLC22A1 (solute carrier family 22 member 1)
- CYP1B1 (cytochrome P450 family 1 subfamily B member 1)
- CYP2B6 (cytochrome P450 family 2 subfamily B member 6)
- NFE2L2 (NFE2 like bZIP transcription factor 2)
- CYP1A2 (cytochrome P450 family 1 subfamily A member 2)
